Organism: Homo sapiens
Source: ChEA3 tissue library, ovary
Content: genes co-expressed with the factor in samples of this tissue

Co-expressed genes (300):
PIK3IP1, RPL6P25, OR1AA1P, RP5-1166A24.1, HMGB4, KRT18P61, RPL23AP52, THEM5, UVRAG, RPS12P28, RP11-419C19.3, PAICSP4, RP11-477L16.2, RP11-375N9.2, RPL7P42, C16orf90, AC097721.1, RPL18AP16, RP5-916O11.3, ATF4P1, ATF4P2, RP11-325E14.2, SP7, ZMYND12, SDHCP2,
HSPD1P6, RP11-805F19.4, PHOX2B, RP11-178C3.6, CAAP1, RP11-747H12.5, TULP1, ANP32BP3, CTC-260E6.12, RNASE7, GM2A, UBE2L5, PAX1, ADAM5, RP11-367E12.4, RP11-281O15.2, ATP5MC2P4, ZNF492, UHRF2P1, RPS3P7, RP11-603J24.7, SMPX, ZNF579, BMI1, AC107982.4,
VDAC1P2, HSFY1, RP11-9E13.4, ZNF585A, VIT, TMED10P1, RP11-11M20.2, FXNP2, SERBP1P3, OR2D3, PRRG4, RP11-428O23.1, KRT8P32, P2RY14, SPATA46, SIGLEC16, RP11-81B10.2, RNF148, RP11-1275J23.3, RP13-93L13.2, PCDH12, RP5-1092L12.2, RP11-235P11.1, RP11-403F21.4, RP11-552F3.12,
HPGDS, ZNF428, ANXA2P2, RP3-337H4.6, CTD-2647E9.1, NAPEPLD, CTD-2270N23.1, SGF29, CTLA4, SRRM1P3, RP11-114H24.4, IGHV3-42, ZNF883, RP11-117N2.2, CPNE9, CTD-2501B8.1, FAM204BP, CTD-2179L22.1, RPL29P33, ST13P3, ALPK1, GAB2, RP11-846F4.6, IGHV5-78, ZFP90,
KRT18P24, KLHL9, PRUNE1, RP11-69M1.4, VGLL4, GUCD1, CCDC117, HNRNPRP1, SH3GL1P2, KRT18P38, SENP2, KRT8P33, RGR, AP3S2, SULT1A1, AACS, RP11-12A20.10, ACTL6B, MAML1, CBX3P9, ST6GAL1, SERPINA10, RP11-159H10.1, ESYT3, RPS3AP35,
SQOR, LL0XNC01-131B10.2, CYP2T1P, SETBP1, THNSL1, CP, PCDHB10, NFKBID, GTF2IP1, OR1J1, RPL23AP30, INPP5K, TP53INP1, EMID1, RNF152, SOCS5P4, OR51R1P, RP11-142C4.5, RP11-462D18.2, ARHGEF3, AP000687.1, FSTL4, COG5, RP11-460G11.2, ASS1,
IRF2BP2, CTD-2207O23.12, RP11-510I6.2, SDHC, ERBB3, CTD-2014B16.1, UBE2J2, HLA-DRB1, IGLV3-21, IDH2, RAB42, KRT8P2, C22orf46P, TRMT11, MGAT4A, IGKV1-5, RPSAP49, ATOSA, C1QB, PBXIP1, TIAL1, KRT8P7, WBP1L, ALDH1L2, BTK,
IGKC, SMIM21, RPS2P32, IGHV1-69-2, RP13-130D24.1, TAPBP, CD81, HLA-C, TMEM106A, SPINT1, GP1BB, TSLIG3C, IGKV1D-39, TC2N, RP11-492I2.1, KIF9, LMCD1, GBP4, TEN1-CDK3, ITGA10, CLEC5A, ABCB10P3, OPRK1, C1QA, AC016894.1,
ATXN7L3B, KIAA1217, PLCG2, ZNF805, ESRP1, LL0XNC01-116E7.1, SHLD1, HLA-DRA, INO80D, PLEKHF2, BCLAF1, IGHV4-59, PARP14, RORB, IFT27, AC073135.8, CICP6, IGKV4-1, SPINT2, KLHL24, KRT18P39, HACD4, GBP1, SERP1, KCTD12,
TTC39B, GS1-114I9.3, SFT2D2, ARL10, TENT5C, IGHGP, STEAP2, SYT17, IGHV1-3, RP11-526D8.11, SH3PXD2A, COX6B1, XIAP, PARP9, IGKV1-17, CTSH, GOLGB1, DDR1, AC110299.5, PRKCI, CSRNP2, NIPAL2, RP11-571F15.2, CTC-329H14.1, IGHV1OR15-1,
RP11-294C11.4, SCAMP5, RP11-49I11.2, MYLKP1, GPR82, IGHG3, KIAA0040, ZNF718, KCNMB2, IGKV1-6, IGHV3OR16-15, JTB, PCDH11Y, MTMR3, SPDEF, IGHV1-18, RP11-195E2.1, GPR63, DCAF16, NIPSNAP1, PRSS35, TNFSF10, IGHV2-5, NUP42, PPEF2,
IGHV4-39, CST3, SNTB2, TMEM219, IMMP1L, IGKV1-33, EPSTI1, COL1A2, PECAM1, SORL1, IGHG1, IGHV3-53, PATJ, UBOX5, LY6E, RP3-382I10.3, IGHV3-11, IFIH1, KIAA1671, TARBP1, IGHV1-24, HLA-B, AFTPH, EPCAM, HOMER2

Transcription factor: XBP1 (X-box binding protein 1)
